Gene list: Fibrous Dysplasia
Species: Homo sapiens
Database: Enrichr library DisGeNET
Set type: genes associated with a disease
Resource: https://www.disgenet.org

Genes (32):
- APRT (adenine phosphoribosyltransferase)
- RUNX2 (RUNX family transcription factor 2)
- SPP1 (secreted phosphoprotein 1)
- CREB1 (cAMP responsive element binding protein 1)
- GNAS (GNAS complex locus)
- S100A1 (S100 calcium binding protein A1)
- BGLAP (bone gamma-carboxyglutamate protein)
- IGFBP3 (insulin like growth factor binding protein 3)
- DLEU7 (deleted in lymphocytic leukemia 7)
- RASAL1 (RAS protein activator like 1)
- GHR (growth hormone receptor)
- IGF1 (insulin like growth factor 1)
- COASY (Coenzyme A synthase)
- NF1 (neurofibromin 1)
- MDM2 (MDM2 proto-oncogene)
- GH1 (growth hormone 1)
- B3GAT1 (beta-1,3-glucuronyltransferase 1)
- FURIN (furin, paired basic amino acid cleaving enzyme)
- IL6 (interleukin 6)
- IBSP (integrin binding sialoprotein)
- S100B (S100 calcium binding protein B)
- PTH (parathyroid hormone)
- ITGA5 (integrin subunit alpha 5)
- COL1A1 (collagen type I alpha 1 chain)
- SPARC (secreted protein acidic and cysteine rich)
- ITGAV (integrin subunit alpha V)
- SMAD6 (SMAD family member 6)
- AR (androgen receptor)
- CDK4 (cyclin dependent kinase 4)
- USP6 (ubiquitin specific peptidase 6)
- VCAN (versican)
- FGF23 (fibroblast growth factor 23)
